# nucleotide binding

Organism: Candida parapsilosis CDC317
Source: Gene Ontology annotations
Aspect: molecular function
Further genes annotated only to more specific terms: 536
Evidence codes: IEA electronic annotation

Binding to a nucleotide, any compound consisting of a nucleoside that is esterified with (ortho)phosphate or an oligophosphate at any hydroxyl group on the ribose or deoxyribose.

Genes annotated directly: enables, IEA (33):
CPAR2_102700, PMA1, ADE12, CPAR2_808970, MSK1, PMC1, CPAR2_701050, CPAR2_206320, CPAR2_403840, REV3, CPAR2_105400, CPAR2_502440, POL1, RAD51, POL2, KRS1, CPAR2_601670, ENA2, THS1, RPB4, DLH1, ALA1, POL3, CCC2, CPAR2_603540,
PMR1, SES1, CPAR2_212940, RRP6, CPAR2_303950, SPF1, CRP1, CPAR2_600020

Identifier: GO:0000166
Parent terms: is a nucleoside phosphate binding; is a heterocyclic compound binding
Child terms with annotated genes: purine nucleotide binding (508); pyrimidine nucleotide binding (1); cyclic nucleotide binding (1); ribonucleotide binding (486); flavin adenine dinucleotide binding (42)
